Gene set: Epileptic encephalopathy
Species: Homo sapiens
Database: Enrichr library DisGeNET
Set type: genes associated with a disease
Resource: https://www.disgenet.org

Genes (467):
AARS1, AARS2, ABAT, ACOX1, ADAR, ADGRG1, ADSL, AFG2A, AIMP1, AKT1, AKT3, ALDH5A1, ALDH7A1, ALG11, ALG12, ALG13, ALG2, ALG3, ALG6, ALG8, ALG9, ALPL, AMPD2, AP3B2, ARFGEF2,
ARHGEF9, ARID1B, ARV1, ARX, ASPA, ATP1A2, ATP1A3, ATP6AP2, ATP6V0A2, ATP7A, ATP7B, ATRX, BCKDHA, BCKDHB, BCS1L, BLTP1, BOLA3, BRAF, BRAT1, BSCL2, BTD, C12orf57, CACNA1A, CACNA1D, CACNA1H,
CACNA2D2, CACNB4, CAD, CARS2, CASK, CBL, CC2D2A, CCDC88A, CCDC88C, CCND2, CDKL5, CELSR3, CHD2, CHRNA2, CHRNA4, CHRNB2, CIC, CIZ1, CLCN4, CLN3, CLN5, CLN6, CLN8, CNKSR2, CNPY3,
CNTNAP2, COG4, COG6, COG7, COG8, COL18A1, COL4A1, COL4A2, COQ2, COQ4, COQ6, COQ9, COX10, COX15, CRH, CRPPA, CSNK1G1, CSNK2B, CSTB, CTSD, CYFIP2, D2HGDH, DBT, DCX, DDX3X,
DENND5A, DEPDC5, DHCR24, DIAPH1, DNAJC6, DNM1, DNM1L, DOCK7, DOLK, DPAGT1, DPM1, DPM2, DPYD, DYNC1H1, DYRK1A, EARS2, ECT, EEF1A2, EFHC1, EHMT1, EIF2B1, EIF2B2, EIF2B3, EIF2B4, EIF2B5,
EIF2S3, EML1, EMX2, EPG5, EPM2A, ETHE1, EXOSC3, FARS2, FASTKD2, FBXL4, FGF12, FGFR3, FH, FIG4, FKRP, FKTN, FLNA, FOLR1, FOXG1, FOXRED1, FRRS1L, FUCA1, GABBR2, GABRA1, GABRB1,
GABRB2, GABRB3, GABRD, GABRG2, GALC, GAMT, GATAD2B, GATM, GBA1, GCH1, GCSH, GFAP, GFM1, GLB1, GLDC, GLI3, GLRA1, GLRB, GLUD1, GLUL, GLYCTK, GM2A, GNAO1, GNAQ, GNB1,
GOSR2, GPAA1, GPHN, GRIN1, GRIN2A, GRIN2B, GRIN2D, GSS, GTPBP3, GUF1, H3-3A, H3-3B, HAX1, HCCS, HCFC1, HCN1, HCN2, HECW2, HEPACAM, HEXA, HEXB, HLCS, HMGCL, HNRNPH2, HNRNPU,
HOXA1, HPRT1, HRAS, HSD17B4, HSPD1, HTRA2, IDH2, IER3IP1, IFIH1, IKBKG, IQSEC2, ITPA, KAT5, KCNA1, KCNA2, KCNA3, KCNB1, KCNC1, KCNJ10, KCNJ11, KCNMA1, KCNQ2, KCNQ3, KCNQ5, KCNT1,
KCNT2, KCTD3, KCTD7, KIF1A, KIF2A, KIF5C, KIFBP, KRAS, LARGE1, LGI1, LIAS, LIPT2, MAGI2, MANBA, MAP2K1, MAP2K2, MAPK10, MBD5, MBOAT7, MDH2, MECP2, MED12, MED17, MEF2C, MFF,
MFSD8, MLC1, MMACHC, MMADHC, MOCS1, MOCS2, MOGS, MPDU1, MT-ND1, MTHFR, MTOR, MTR, NACC1, NAGA, NAPB, NARS2, NDE1, NDP, NDUFA10, NDUFA11, NDUFA2, NDUFAF2, NDUFAF3, NDUFAF4, NDUFAF5,
NDUFS1, NDUFS2, NDUFS4, NDUFS6, NDUFS7, NDUFS8, NDUFV1, NECAP1, NEDD4L, NEXMIF, NGLY1, NHLRC1, NPRL2, NPRL3, NRAS, NRXN1, NSD1, NSDHL, NUBPL, OCLN, OPHN1, OTX2, PAFAH1B1, PAH, PCCA,
PCCB, PCDH12, PCDH19, PCLO, PDHA1, PDHX, PDSS2, PET100, PEX1, PEX7, PHGDH, PIGA, PIGC, PIGN, PIGO, PIGQ, PIGT, PIGW, PIK3CA, PIK3R2, PLAA, PLCB1, PLPBP, PMM2, PNKP,
PNPO, POLG, POMGNT1, POMT1, POMT2, PPP3CA, PPT1, PRICKLE1, PRICKLE2, PRODH, PRRT2, PSAP, PSAT1, PSPH, PTEN, PTF1A, PTPN23, PTS, PURA, QARS, QDPR, RAB11B, RAB18, RAB3GAP1, RAB3GAP2,
RANBP2, RARS2, RELN, RFT1, RMND1, RNASEH2A, RNASEH2B, RNASEH2C, RNASET2, RNU4ATAC, ROGDI, RORB, RRM2B, RTTN, RUSC2, RYR3, SAMHD1, SCARB2, SCN1A, SCN1B, SCN2A, SCN2B, SCN8A, SCN9A, SCO1,
SCO2, SDHA, SEPSECS, SETBP1, SETD1B, SETD5, SHH, SIK1, SIX3, SLC12A5, SLC13A2, SLC13A5, SLC16A2, SLC1A2, SLC25A12, SLC25A22, SLC2A1, SLC35A2, SLC35A3, SLC45A1, SLC6A1, SLC6A19, SLC6A5, SLC6A8, SLC9A6,
SMC1A, SMS, SNORD118, SOX5, SPTAN1, SRPX2, ST3GAL3, ST3GAL5, STAG1, STAMBP, STRADA, STX1B, STXBP1, SUCLA2, SUCLG1, SUOX, SURF1, SYNGAP1, SYNJ1, SZT2, TBC1D20, TBC1D24, TBCD, TBCK, TBL1XR1,
TCF4, TFE3, TIMM50, TMEM70, TNK2, TPP1, TRAK1, TRAPPC12, TRAPPC6B, TREX1, TRIM8, TRIP13, TRPM6, TSC1, TSC2, TSEN2, TSEN34, TSEN54, TSFM, TUBA1A, TUBA8, TUBB2B, TUBB3, TUBB4A, TUBG1,
TWNK, UBA5, UBE2A, UBE3A, UNC80, USP19, USP9X, VLDLR, WASF1, WDR45, WDR45B, WDR62, WDR73, WWOX, YWHAG, ZBTB18, ZEB2
